# negative regulation of receptor recycling

Organism: Drosophila melanogaster
Source: Gene Ontology annotations
Aspect: biological process
Evidence codes: IGI genetic interaction; IMP mutant phenotype

Any process that stops, prevents, or reduces the rate of receptor recycling.

Genes annotated directly (3):
- Fak (Focal adhesion kinase): involved in, IGI with Egfr PMID:24676055
- mir-252 (mir-252 stem loop): involved in, IMP PMID:36847222
- numb (numb): involved in, IMP (part of negative regulation of Notch signaling pathway; has input N) PMID:27466320

Identifier: GO:0001920
Synonyms: down regulation of receptor recycling; down-regulation of receptor recycling; downregulation of receptor recycling
Parent terms: is a regulation of receptor recycling; is a negative regulation of macromolecule metabolic process; is a negative regulation of signaling
Regulates: negatively regulates receptor recycling
